regulation of endopeptidase activity (GO:0052548)
Danio rerio, FishEnrichr library GO Biological Process 2018

Set type: genes annotated to a Gene Ontology biological process

Genes (41):
timp2a, serpinb1l2, si:ch211-186e20, zgc:174259, psen1, serpinf1, si:ch211-262h13, zgc:173729, serpinh2, ahsgb, serpinh1a, serpini1, psme3, serpine1, serpina1l, serpina10a, serpind1, psme1, ahsga, timp4, serpinc1, si:ch211-284e20, serpinb1l1, serpinb1l3, serpinb1,
serpinf2a, fetub, reck, timp2b, serpina7, kng1, agt, serpine2, serpine3, serpina1, serpinb1l4, serpinh1b, serpinf2b, si:ch1073-416d2, psme2, serping1
